Organism: Escherichia coli K-12
Source: Gene Ontology annotations
Aspect: molecular function
Evidence codes: IBA biological aspect of ancestor; IDA direct assay; IEA electronic annotation

Genes annotated directly (7):
- DnaX-gamma: enables, IDA PMID:11029431
- hrpB (RNA-dependent NTPase HrpB): enables, IDA PMID:30174149; IBA
- nudJ (phosphatase NudJ): enables, IDA PMID:16766526; IEA
- rdgB (dITP/XTP pyrophosphatase): enables, IEA
- ychF (redox-responsive ATPase YchF): enables, IEA
- yigZ (IMPACT family member YigZ): enables, IEA
- yjjX (inosine/xanthosine triphosphatase): enables, IDA PMID:16216582; IBA; IEA

Further genes annotated to more specific terms (171):
tcyN, minD, ClpB95, mrp, mutS, sapF, potA, yjiA, modF, ddpD, hisP, gsiA, alsA, selB, pstB, mlaF, ybhF, uvrD, ccmA, lepA, dnaC, ffh, ruvB, kdpB, rplL,
rhlB, recB, ssuB, mfd, nikE, hscC, metN, tufA, potG, radD, macB, sbcC, hofB, der, ftsE, cysN, mdlB, hscA, lhr, msbA, dppF, yoaA, uvrB, dppD, deaD,
rapA, phnL, yehL, yggR, oppD, phnC, dgt, groL, srmB, yegD, rsgA, ydcT, ddpF, ravA, ftsY, wzc, fliI, modC, priA, htpG, lsrA, ytfR, hflX, hrpA, uvrA,
prfC, fetA, uup, artP, yhdZ, lolD, tsaE, recQ, argK, mcrB, mdlA, livF, mgtA, zntA, tauB, yddA, rdcA, gltL, gspA, ettA, yphE, bipA, dbpA, yadG, proV,
gspE, tufB, cydD, McrB-S, purD, livG, yheS, cysA, xylG, yehX, dnaA, era, rplJ, mglA, sapD, mnmE, rarA, rep, ynjD, dinG, cydC, purL, fhuC, yojI, ftsK,
rhlE, hslU, zapE, araG, sufC, lon, clpX, ftsH, dnaK, CopA(Z), rbsA, nfrB, mutL, ybbA, obgE, ugpC, ybiT, hypB, IF-2, helD, secA, glnQ, recD, fecE, mukB,
ftsZ, malK, fepC, clpA, oppF, nikD, afuC, lptB, yejF, hypD, thiQ, ycjX, znuC, dnaB, appA, yeiR, rbbA, fusA, phnK, recG, btuD

GO term: ribonucleoside triphosphate phosphatase activity
Catalysis of the reaction: a ribonucleoside triphosphate + H2O = a ribonucleoside diphosphate + H+ + phosphate.
Identifier: GO:0017111
Synonyms: NTPase activity
Parent terms: is a pyrophosphatase activity
Child terms with annotated genes: GTPase activity (30); ATP hydrolysis activity (146); ITPase activity (1)
